PMC7503523 F2
Homo sapiens, Enrichr library PFOCR Pathways 2023

Study: PMC7503523
Set type: genes read from a pathway figure of a published paper
Resource: https://pfocr.wikipathways.org/

Genes (11):
ATR, PML, IRS1, APC, RAD51, MYC, IGF1, ATM, IGF1R, MDM2, MDC1
